Organism: Gallus gallus
Source: Gene Ontology annotations
Aspect: molecular function
Evidence codes: IEA electronic annotation

Genes annotated directly (1):
- NPEPPS: enables, IEA

GO term: alanyl aminopeptidase activity
Catalysis of the release of an N-terminal amino acid, preferentially alanine, from a wide range of peptides, amides and arylamides.
Identifier: GO:0016285
Synonyms: cytosol alanyl aminopeptidase activity
Parent terms: is a aminopeptidase activity
